Phenotype: Hypoplastic coccygeal vertebrae
Species: Homo sapiens
Database: Human Phenotype Ontology gene annotations
Identifier: HP:0008447
Parent terms: is a Vertebral hypoplasia

Genes with this phenotype in their diseases (2):
- RPS19 (ribosomal protein S19): Diamond-Blackfan anemia 1 (OMIM:105650)
- CLCN3 (Cl-/H+ antiporter 3): neurodevelopmental disorder with hypotonia and brain abnormalities (OMIM:619512, 1/9)
